Organism: Bos taurus
Source: Gene Ontology annotations
Aspect: cellular component
Evidence codes: IEA electronic annotation

Genes annotated directly (3):
- LOC782601 (histone H3-like centromeric protein A): located in, IEA
- A0AAA9S2K6: located in, IEA
- CENPA (centromere protein A): located in, IEA

Further genes annotated to more specific terms (4):
H3-5, H2BC11, LOC613345, H3-3D

GO term: CENP-A containing chromatin
The specialized chromatin located in the centromeric core region or the entire centromeric region in organisms with point centromeres, which is enriched for CENP-A-containing nucleosomes. This chromatin forms a 3-dimensional structure which provides a platform for kinetochore assembly and microtubule attachment.
Identifier: GO:0061638
Synonyms: centromeric core region chromatin; chromatin containing CENP-A
Parent terms: is a chromatin; part of chromosome, centromeric core domain
Child terms with annotated genes: CENP-A containing nucleosome (5)
